cavernous
Homo sapiens, Harmonizome dataset GeneRIF Biological Term Annotations

Set type: biological term
Association: gene-biological term associations from literature-supported statements describing functions of genes
Measurement: association by literature curation

Genes (22):
ACE, CCM2, EGFR, FLT4, GH1, HEG1, ITGAV, ITGB1, ITGB3, ITGB5, KRIT1, LPA, NUPR1, PDCD10, PDGFA, PDGFB, PDGFRB, RHOA, SMURF1, STK26, VEGFC, ZPLD1
